Organism: Macaca mulatta
Source: Gene Ontology annotations
Aspect: cellular component
Evidence codes: IEA electronic annotation

Genes annotated directly (2):
- USH2A (usherin): part of, IEA
- WHRN (whirlin): part of, IEA

GO term: USH2 complex
A protein complex composed of four proteins, loss of which results in Usher Syndrome type 2 (USH2 syndrome), a leading genetic cause of combined hearing and vision loss. This complex is conserved in many species; in mice, it is composed of USH2A, GPR98 (aka ADGRV1), WHRN, and PDZD7.
Identifier: GO:1990696
Synonyms: USH2 quaternary protein complex
Parent terms: is a protein-containing complex
